# resistance to chemicals: decreased (sphinganine)

Organism: Saccharomyces cerevisiae S288C
Source: Saccharomyces Genome Database phenotype annotations

Genes whose perturbation gives this phenotype (5):
- TRP1 (phosphoribosylanthranilate isomerase TRP1): null, classical genetics, YPD | elevated (37°C) PMID:31944552
- MDM12 (ERMES complex subunit MDM12): null, homozygous diploid, systematic mutation set PMID:24360837
- ROX1 (Rox1p): null, homozygous diploid, systematic mutation set PMID:24360837
- PHO84 (phosphate transporter PHO84): null, homozygous diploid, systematic mutation set PMID:24360837
- DPL1 (sphinganine-1-phosphate aldolase DPL1): null, heterozygous diploid, systematic mutation set PMID:24360837; null, homozygous diploid, systematic mutation set PMID:24360837

Parent terms: is a resistance to chemicals: decreased
